thioredoxin peroxidase activity
Danio rerio, Gene Ontology annotations

Catalysis of the reaction: [thioredoxin]-dithiol + H2O2 = [thioredoxin]-disulfide + H2O.

Identifier: GO:0008379
Synonyms: thiol peroxidase activity; TPx activity; TrxPx activity
Parent terms: is a thioredoxin-dependent peroxiredoxin activity
Aspect: molecular function
Evidence codes: IBA biological aspect of ancestor

Genes annotated directly (1):
- prdx1 (peroxiredoxin 1): enables, IBA
